Curated Gene Ontology annotations of one organism
Evidence codes: IDA direct assay; ISS sequence or structural similarity

dioxygenase activity (molecular function, GO:0051213)
- Mfla_2629 (2OG-Fe dioxygenase family protein): enables, IDA PMID:22448874

protein homodimerization activity (molecular function, GO:0042803)
- hemF (Oxygen-dependent coproporphyrinogen-III oxidase): enables, ISS

transaldolase activity (molecular function, GO:0004801)
- tal (Transaldolase): enables, ISS

Organism: Methylobacillus flagellatus KT
